GO term: positive regulation of extracellular exosome assembly
Species: Bos taurus
Database: Gene Ontology annotations
Description: Any process that activates or increases the frequency, rate or extent of extracellular vesicular exosome assembly.
Identifier: GO:1903553
Synonyms: up regulation of extracellular vesicular exosome assembly; up-regulation of extracellular vesicular exosome assembly; upregulation of extracellular vesicular exosome assembly
Parent terms: is a positive regulation of organelle assembly; is a regulation of extracellular exosome assembly
Regulates: positively regulates extracellular exosome assembly
Aspect: biological process
Evidence codes: IBA biological aspect of ancestor; IEA electronic annotation

Genes annotated directly (3):
- SDC1 (syndecan 1): involved in, IEA; IBA
- SDC4 (syndecan 4): involved in, IBA; IEA
- SDCBP (syndecan binding protein): involved in, IEA
